SNARE COMPLEX
Homo sapiens, Enrichr library COMPARTMENTS Curated 2025

Set type: proteins located in a subcellular compartment
Resource: https://compartments.jensenlab.org/Search

Genes (47):
BET1, BET1L, BNIP1, CPLX1, CPLX2, CPLX3, CPLX4, GOSR1, GOSR2, NAPB, NAPG, NAPSA, SEC22B, SNAP23, SNAP25, SNAP29, SNAP47, SNX4, STX10, STX11, STX12, STX16, STX17, STX18, STX19,
STX1A, STX1B, STX2, STX3, STX4, STX5, STX6, STX7, STX8, STXBP5, STXBP5L, TSNARE1, UBE2Z, VAMP1, VAMP2, VAMP3, VAMP4, VAMP7, VAMP8, VTI1A, VTI1B, YKT6
